# metathoracic neuron

Organism: Drosophila melanogaster
Source: Alliance of Genome Resources curated wild-type expression

Any neuron (FBbt:00005106) that has its soma located in some metathoracic segment (FBbt:00000019).

Genes expressed here (1):
- ple (pale): (adult stage, in situ reporter) PMID:25955970

Further genes annotated to more specific terms (6):
Burs CCAP dsx Mip SerT Trhn

Identifier: FBbt:00001986
Synonyms: thoracic T3 neuron
Parent terms: is a thoracic neuron
Child terms with annotated genes: adult doublesex mtA TN2 (male) neuron (1); serotonergic T3 neuron (3); adult fruitless vMT1 neuron (1); larval metathoracic CCAP neuron (2)
